Lump or mass in breast
Homo sapiens, Enrichr library PheWeb 2019

Set type: genes mapped to variants associated with a trait
Resource: http://pheweb.sph.umich.edu/

Genes (25):
- AC016251.1
- ADA2 (adenosine deaminase 2)
- ADCY1 (adenylate cyclase 1)
- BRWD3 (bromodomain and WD repeat domain containing 3)
- CDH2 (cadherin 2)
- CLDN10 (claudin 10)
- FAM20C (FAM20C golgi associated secretory pathway kinase)
- FAT4 (FAT atypical cadherin 4)
- GPR75-ASB3 (GPR75-ASB3 readthrough)
- MGST3 (microsomal glutathione S-transferase 3)
- OFCC1 (orofacial cleft 1 candidate 1 (pseudogene))
- OR10A2 (olfactory receptor family 10 subfamily A member 2)
- OR6A2 (olfactory receptor family 6 subfamily A member 2)
- PAG1 (phosphoprotein membrane anchor with glycosphingolipid microdomains 1)
- PIGX (phosphatidylinositol glycan anchor biosynthesis class X)
- PPM1B (protein phosphatase, Mg2+/Mn2+ dependent 1B)
- PTH2R (parathyroid hormone 2 receptor)
- RAPGEF5 (Rap guanine nucleotide exchange factor 5)
- RFX3 (regulatory factor X3)
- RREB1 (ras responsive element binding protein 1)
- SCN5A (sodium voltage-gated channel alpha subunit 5)
- SH2D3A (SH2 domain containing 3A)
- SPRED2 (sprouty related EVH1 domain containing 2)
- TENM2 (teneurin transmembrane protein 2)
- ZBTB14 (zinc finger and BTB domain containing 14)
